Organism: Homo sapiens
Source: miEAA, GO Annotations indirect mature

microRNAs (9):
- hsa-miR-3182
- hsa-miR-329-3p
- hsa-miR-362-3p
- hsa-miR-3941
- hsa-miR-4303
- hsa-miR-4682
- hsa-miR-603
- hsa-miR-6869-5p
- hsa-miR-8485

microRNA set: memory T cell activation (GO:0035709)
